Set: RRAGB
Species: Homo sapiens
Database: Harmonizome dataset Pathway Commons Protein-Protein Interactions
Description: Ras-related GTP binding B. Ras-homologous GTPases constitute a large family of signal transducers that alternate between an activated, GTP-binding state and an inactivated, GDP-binding state. These proteins represent cellular switches that are operated by GTP-exchange factors and factors that stimulate their intrinsic GTPase activity. All GTPases of the Ras superfamily have in common the presence of six conserved motifs involved in GTP/GDP binding, three of which are phosphate-/magnesium-binding sites (PM1-PM3) and three of which are guanine nucleotide-binding sites (G1-G3). Transcript variants encoding distinct isoforms have been identified. [provided by RefSeq, Jul 2008] (NCBI Entrez Gene Database, 10325)
Link: http://www.ncbi.nlm.nih.gov/gene/10325
Set type: interacting protein
Association: protein-protein associations from low-throughput or high-throughput protein-protein interaction data
Measurement: association by data aggregation

Genes (27):
- AKT1S1 (AKT1 substrate 1)
- APP (amyloid beta precursor protein)
- ATP6V1D (ATPase H+ transporting V1 subunit D)
- CKB (creatine kinase B)
- CSE1L (chromosome segregation 1 like)
- DEPTOR (DEP domain containing MTOR interacting protein)
- GSS (glutathione synthetase)
- LAMP1 (lysosome associated membrane protein 1)
- LAMP2 (lysosome associated membrane protein 2)
- LAMTOR1 (late endosomal/lysosomal adaptor, MAPK and MTOR activator 1)
- LAMTOR2 (late endosomal/lysosomal adaptor, MAPK and MTOR activator 2)
- LAMTOR3 (late endosomal/lysosomal adaptor, MAPK and MTOR activator 3)
- LAMTOR4 (late endosomal/lysosomal adaptor, MAPK and MTOR activator 4)
- LAMTOR5 (late endosomal/lysosomal adaptor, MAPK and MTOR activator 5)
- LARS1 (leucyl-tRNA synthetase 1)
- MLST8 (MTOR associated protein MLST8)
- MTOR (mechanistic target of rapamycin kinase)
- PDHB (pyruvate dehydrogenase E1 subunit beta)
- RASAL1 (RAS protein activator like 1)
- RPTOR (regulatory associated protein of MTOR complex 1)
- RRAGA (Ras related GTP binding A)
- RRAGC (Ras related GTP binding C)
- RRAGD (Ras related GTP binding D)
- SQSTM1 (sequestosome 1)
- TAF1 (TATA-box binding protein associated factor 1)
- UBC (ubiquitin C)
- YWHAB (tyrosine 3-monooxygenase/tryptophan 5-monooxygenase activation protein beta)
